H103
Homo sapiens, Enrichr library DepMap WG CRISPR Screens Broad CellLines 2019

Set type: genes whose CRISPR knockout reduces the fitness of a cancer cell line
Resource: https://depmap.org/

Genes (318):
HNRNPUL2, POLE3, MRPL37, OVGP1, ATP5PF, UCN, GAS2L2, DHX35, UBE2O, TP53BP1, FCGR1BP, KNTC1, PRPF39, EPC1, PTCD1, OGDH, MRPL22, TRIM49C, ARF1, CIT, KIF22, RBM18, ABT1, ITPKA, PARN,
RPP25L, RAB5C, GGNBP2, HSPA13, DNMT1, NISCH, GATB, GSTM3, CCP110, LIG3, PRODH, LCE3A, ISYNA1, TRNAU1AP, SLC39A10, ARID2, DIS3L, POC1A, ARMC6, VPS72, EAF1, KCNN1, RRAGA, LIN54, MRPL46,
DHX38, LARP4, MRPS2, CRIPT, H2BC10, YPEL1, PHKG1, RHEB, ALG12, RPUSD4, DOCK6, BCDIN3D, CWF19L1, OGA, USE1, GATC, ZNHIT1, METTL23, ALX3, DPH1, LCE1E, TWF1, SNRPA, CTXN1, INTS12,
UBE2C, RMND5A, COG7, FBN3, PGPEP1, SYNCRIP, VPS54, ASH2L, PTDSS1, LSM10, ACOT12, ELP4, NAGLU, INS, BRAP, DGCR8, CCNC, SUCLG1, TREML2, ADAT3, UAP1, POLG, LCN10, TNPO1, ZDHHC7,
ACSL3, YJEFN3, JOSD1, LINC02875, RBM33, SNAP29, MICALL1, GEMIN2, SOCS3, STN1, PITRM1, CDK12, PTAR1, NSUN4, PLEKHN1, TRMT6, TAMALIN, PCM1, TRIM37, TSSK4, CHTOP, ZDHHC24, DDX19B, P2RY6, CKAP2L,
H2BC18, BRIP1, RBFA, TUBB4A, SEPHS1, ILK, TRIP13, CARM1, YTHDF2, PDCD6IP, ZNF511, CYP4F2, ACTR5, PUM1, TSC2, SPTSSA, SIVA1, LIN52, FIGNL1, H2BC15, POC1B, MCPH1, BRAT1, GLRX3, SUCO,
ATP5MG, SDF2L1, SSB, TAF13, TP63, RELA, DPH2, CENPP, CAMSAP2, IGSF3, PROCA1, KIF20A, TEAD3, SYT15, DCPS, CYP4F11, DPPA5, VPS45, DYNC1LI2, RNASEH2A, MRPS30, H2BC21, ZNRD2, KCNA10, VPS52,
IRF2BP2, JPH4, CTU1, SCYL1, FAM89B, WDR48, MED24, BRD2, HJV, MAEA, YWHAZ, WDR83, NCOA4, CPAMD8, UGCG, ATXN7L3, CS, SAP130, KLF5, RBSN, SERINC4, COX11, CEP55, NXT1, DPY30,
SREBF1, RDM1, DPH5, NPTXR, HNRNPA1L2, STAMBP, VAC14, AGAP2, VPS16, RASL10A, ZNF506, RBX1, RPIA, RAB4A, H2AC18, MAD2L1BP, KIF2C, BTAF1, MEX3A, GRHL2, TMEM127, RAC3, MT2A, MARK2, CTDNEP1,
VPS37C, LIMS1, ABCG1, PCNX3, SETD5, ACTG1, CCDC12, STXBP1, FANCF, PBRM1, TIPRL, RBM15, ADAR, LENG1, EGFR, GTF2F1, KLF1, BRD8, NGLY1, FUBP1, OST4, MARCHF5, TUBD1, CNOT10, TMCO6,
KRTAP5-9, BHLHA15, ARHGEF7, CAB39, ABHD17A, MRPS28, MED15, TRMT10C, TSC1, EGLN1, FIG4, MRPL51, FMO1, UPF3A, TXN2, MRPL23, HERC2, API5, ITGB1, LARP1, TYMS, AIP, DPM3, GPAT2, ELOF1,
SMARCA4, PFDN4, KIF18B, ARID3A, PAXIP1, TIAL1, C19orf25, REXO1, CEPT1, TEFM, PLPPR2, KLF16, ZNF335, DROSHA, CTC1, MCRS1, RAB18, CD1D, MRPS18C, NSD1, USP18, ATP5F1A, CASC3, ZPBP2, EFR3A,
TFAP4, PHF23, ERBB2, KRTAP4-7, CAMLG, CDK2AP2, PTMA, NEMF, CDK8, DDTL, PDCL, WDR86, LCMT1, TRMT61A, LTB4R2, SPAG5, CEP97, TMEM87A
